# neuronal action potential propagation

Organism: Gallus gallus
Source: Gene Ontology annotations
Aspect: biological process
Evidence codes: IEA electronic annotation

The propagation of an action potential along an axon, away from the soma.

Genes annotated directly (1):
- CNTNAP1 (contactin associated protein 1): involved in, IEA

Identifier: GO:0019227
Parent terms: is a nervous system process; is a action potential propagation; part of transmission of nerve impulse
